Organism: Homo sapiens
Source: Probes & Drugs

Targets (7):
- GABRA1 (gamma-aminobutyric acid type A receptor subunit alpha1): biochemical pActivity 6.85
- GABRA2 (gamma-aminobutyric acid type A receptor subunit alpha2): biochemical pActivity 7.5
- GABRA3 (gamma-aminobutyric acid type A receptor subunit alpha3): biochemical pActivity 7.62
- GABRA5 (gamma-aminobutyric acid type A receptor subunit alpha5): allosteric modulator; biochemical pActivity 8.1
- GABRB3 (gamma-aminobutyric acid type A receptor subunit beta3): biochemical pActivity 8.1
- GABRG2 (gamma-aminobutyric acid type A receptor subunit gamma2): biochemical pActivity 8.1
- KCNH2 (potassium voltage-gated channel subfamily H member 2): biochemical pActivity 4.96

Compound: ONO-8590580
